PE(18:4(6Z,9Z,12Z,15Z)/20:3(8Z,11Z,14Z))
Homo sapiens, Harmonizome dataset HMDB Metabolites of Enzymes

Link: http://www.hmdb.ca/metabolites/HMDB09200
Set type: metabolite
Association: protein-metabolite associations by manual literature curation
Measurement: association by literature curation

Genes (42):
- ABHD4 (abhydrolase domain containing 4, N-acyl phospholipase B)
- ATP10A (ATPase phospholipid transporting 10A (putative))
- ATP10B (ATPase phospholipid transporting 10B (putative))
- ATP10D (ATPase phospholipid transporting 10D (putative))
- ATP11A (ATPase phospholipid transporting 11A)
- ATP11B (ATPase phospholipid transporting 11B (putative))
- ATP11C (ATPase phospholipid transporting 11C (ATP11C blood group))
- ATP8A1 (ATPase phospholipid transporting 8A1)
- ATP8A2 (ATPase phospholipid transporting 8A2)
- ATP8B1 (ATPase phospholipid transporting 8B1)
- ATP8B2 (ATPase phospholipid transporting 8B2)
- ATP8B3 (ATPase phospholipid transporting 8B3)
- ATP8B4 (ATPase phospholipid transporting 8B4 (putative))
- ATP9A (ATPase phospholipid transporting 9A)
- CEPT1 (choline/ethanolamine phosphotransferase 1)
- NAPEPLD (N-acyl phosphatidylethanolamine phospholipase D)
- PEBP1 (phosphatidylethanolamine binding protein 1)
- PEBP4 (phosphatidylethanolamine binding protein 4)
- PEMT (phosphatidylethanolamine N-methyltransferase)
- PISD (phosphatidylserine decarboxylase)
- PLA2G10 (phospholipase A2 group X)
- PLA2G12B (phospholipase A2 group XIIB)
- PLA2G1B (phospholipase A2 group IB)
- PLA2G2D (phospholipase A2 group IID)
- PLA2G2E (phospholipase A2 group IIE)
- PLA2G2F (phospholipase A2 group IIF)
- PLA2G3 (phospholipase A2 group III)
- PLA2G4A (phospholipase A2 group IVA)
- PLA2G4B (phospholipase A2 group IVB)
- PLA2G5 (phospholipase A2 group V)
- PLA2G6 (phospholipase A2 group VI)
- PLD1 (phospholipase D1)
- PLD2 (phospholipase D2)
- PLD3 (phospholipase D family member 3)
- PLD4 (phospholipase D family member 4)
- PLSCR1 (phospholipid scramblase 1)
- PLSCR2 (phospholipid scramblase 2)
- PLSCR3 (phospholipid scramblase 3)
- PLSCR4 (phospholipid scramblase 4)
- PLSCR5 (phospholipid scramblase family member 5)
- PLTP (phospholipid transfer protein)
- SELENOI (selenoprotein I)
